REPIN1 (replication initiator 1)
Homo sapiens, ChEA3 tissue library, liver

Content: genes co-expressed with the factor in samples of this tissue

Co-expressed genes (300):
LRRC61, SLC12A7, ZBED10P, TPRN, NHSL3, SECTM1, NECTIN1, TCF3, AGAP3, KLK5, AGRN, DVL1, BCL9L, LRWD1, IL2RA, SCRIB, UPF1, ANXA11, MROH6, S100A2, MAP3K11, ZNF598, ST14, MUC20, CTD-2105E13.6,
DOK7, ESRRA, NRARP, TPCN1, LARGE2, CSF1, ADCK2, EEIG1, WFS1, JAG2, ABCB8, ZNF282, MUC20P1, SLC12A9, B3GNT3, SPNS2, INF2, SFTPA2, LFNG, PLAU, MUCL3, PCDH1, IGFL1, DGCR2, KLK12,
DMPK, CELA3A, MEN1, KLK14, MT4, ADAM11, SLC4A2, TMPRSS13, C6orf15, ATP2C2, SCGB1D1, ZP3, LLGL2, LRRC15, SPRR1A, LAMB3, SAPCD2, ANKRD65, WNT10A, MARK2, PCNX3, PADI6, MMP15, HLA-A, KRTAP9-3,
LTB, AC069513.1, KRTAP4-3, PACSIN1, CHST3, SDC1, CABP7, KRTAP9-8, CYSRT1, DAB2IP, SFN, CEP170B, PLEKHA7, PRSS29P, PRSS22, ITGA6, BAG6, PAX7, HLA-B, NGB, TNNT2, INTS1, PTPN20CP, ESYT3, SOX2,
HES5, RAB19, FGFRL1, ZMIZ2, IRF2BP1, MYH14, OR10H1, SACK1H, CTC-518B2.8, UBE2H, RASAL1, RP11-757F18.3, PPP1R37, PGLYRP3, KLK9, TMUB1, MUC4, WNT9A, DUSP7, BRAT1, TSNARE1, TAF6, SPRR4, FAM222A, ARHGEF4,
SART1, PAK4, SLC28A3, MGAT5, ANKRD2, RPTN, JUP, TTC9, GLIS2, RP11-1223D19.6, CLCN7, GRB7, OGDH, SLC60A1, BAIAP2L1, DUSP4, CRHR1, AIFM2, RNPEPL1, PPP6R1, WIZ, CAPN1, CAPN15, RAB11FIP4, PADI1,
ADAM15, SLC45A4, EVPL, ABCA2, EPN1, AP5Z1, RPS6KA4, SLURP1, FAM89B, DRC10, FAAP100, FGFBP1, MICALL2, ZNF777, FASTK, GRIN1, ZNF787, MED16, ADGRG1, CCDC97, PLEKHG3, RP11-1023L17.2, SERINC2, SEC24C, MACC1,
SLC38A10, RP11-465B22.3, VWA1, RAB40C, ITGA3, CEP131, TRAF7, RNF225, KRTAP9-9, LRRN1, CC2D1A, HSF1, LRP5, MAP3K10, STRN4, ZNF628, TECPR1, RETREG2, AC006262.11, SCAF1, BCL2L1, PTPN23, DGKQ, LCE6A, QSOX1,
ATP13A2, IFNL2, FTH1, ABHD8, WNT7B, SGPL1, SPRR2A, RP11-726G23.11, SCN5A, HLA-C, C1orf159, ITPK1, MAPK13, CHERP, PLXNA1, VPS51, TAP2, ZNF784, MED25, OMP, KIAA2013, ADAM21P1, ZNF865, ITPR3, FSTL3,
TSC22D4, CAPN5, CIC, WWC1, NPLOC4, NCDN, ELFN2, TRIM47, FOXJ1, LRCH4, ACTN4, TIGD5, TMEM201, SPTSSB, ATF6B, DNAAF5, HNRNPUL1, DUS1L, ZNF219, RNF39, DMBX1, ANXA9, TRAV18, LHFPL7, TFAMP1,
USP54, BOP1, DEFB103A, ALS2CL, POLRMT, GSK3A, AVPR1B, PLEKHM1, LMTK2, TNRC18, IQCE, FBRSL1, ABCD1, GIGYF1, RNF44, AC009237.8, HCG4B, PALD1, ZBTB7B, KRTAP9-4, ZP1, CORO1B, ADAM8, NUMA1, TMEM129,
TMPRSS11E, CPSF1, VGLL1, RPL28, CCND1, SBF1, PRKD2, CHST13, GHDC, INO80B, KLC2, GPAA1, SMG5, CROCCP5, GMEB2, ZSWIM4, PYGO2, BTBD2, ARB2BP, LHB, CPTP, MGLL, PIGO, ZNF696, ARRDC1
